Organism: Gallus gallus
Source: Gene Ontology annotations
Aspect: molecular function
Evidence codes: IEA electronic annotation

Genes annotated directly (2):
- FASN (fatty acid synthase): enables, IEA
- MECR (mitochondrial trans-2-enoyl-CoA reductase): enables, IEA

GO term: enoyl-[acyl-carrier-protein] reductase (NADPH) activity
Catalysis of the reaction: a 2,3-saturated acyl-[ACP] + NADP+ = a (2E)-enoyl-[ACP] + H+ + NADPH.
Identifier: GO:0141148
Parent terms: is a enoyl-[acyl-carrier-protein] reductase [NAD(P)H] activity
